# L-methionine (R)-S-oxide reductase activity

Organism: Dictyostelium discoideum
Source: Gene Ontology annotations
Aspect: molecular function
Evidence codes: IBA biological aspect of ancestor

Catalysis of the reaction: [thioredoxin]-disulfide + L-methionine + H2O = L-methionine (R)-S-oxide + [thioredoxin]-dithiol.

Genes annotated directly (2):
- DDB_G0286383 (hypothetical protein): enables, IBA
- gafA (GAF domain-containing protein): enables, IBA

Identifier: GO:0033745
Parent terms: is a oxidoreductase activity, acting on a sulfur group of donors, disulfide as acceptor
